# 157 min post first-cleavage Ce

Organism: Caenorhabditis elegans
Source: WormBase development annotations

The time period encompassing the 157th minute post first cleavage at 20 Centigrade with respect to Sulston's lineage tree.

Genes expressed at this stage: WBPaper00040986 (97):
saeg-2, R144.3, lin-39, alr-1, unc-130, end-1, lin-1, pax-3, elt-1, ceh-32, glp-1, eor-1, pes-1, sea-1, dhhc-10, nob-1, nhr-25, nhr-57, eef-1A.1, sdz-38, hnd-1, tbx-38, sdc-2, ceh-21, sdz-28,
end-3, gadr-1, nhr-79, egl-27, lsy-27, nfyb-1, C25D7.10, tps-2, F16B12.6, egl-5, dve-1, B0310.2, cnd-1, pgp-3, F21D5.9, skr-8, hmg-1.2, T22C8.3, dpl-1, mir-57, elt-6, lir-2, isw-1, his-72, mml-1,
tbx-9, die-1, elt-7, mab-5, tbx-8, swsn-7, ceh-6, lin-11, F38C2.7, pgp-2, aptf-4, lin-26, elt-2, hsp-3, C50F7.5, hmg-11, zip-9, irx-1, nhr-2, ref-2, lin-13, hlh-26, dsl-1, mep-1, tbx-11,
pbrm-1, myrf-2, nhr-69, pha-4, pal-1, attf-2, cwn-1, fkh-4, ref-1, sma-9, tlp-1, sup-37, cep-1, hlh-1, moe-3, ceh-43, ZK185.1, cdc-5L, hlh-3, ceh-36, tbx-37, ceh-27

Identifier: WBls:0000268
Parent terms: is a occurrent; is a C. elegans life stage occurring during gastrulation; part of gastrulating embryo Ce
